Organism: Drosophila melanogaster
Source: Alliance of Genome Resources disease annotations
Evidence codes: IEA electronic annotation

Associated genes (3):
- Tehao (tehao): implicated via orthology, IEA based on TLR6 (Hsa)
- Tl (Toll): implicated via orthology, IEA based on TLR6 (Hsa)
- Toll-9 (Toll-9): implicated via orthology, IEA based on TLR6 (Hsa)

Disease: infective endocarditis
An endocarditis that is characterized by inflammation of the endocardium caused by infectious agents.
Identifier: DOID:0060000
Synonyms: infective endocarditides
Parent terms: is a endocarditis; is a bacterial infectious disease; is a fungal infectious disease
